# stomach carcinoma

Organism: Xenopus laevis
Source: Alliance of Genome Resources disease annotations
Evidence codes: IEA electronic annotation

A stomach cancer that is located in the stomach.

Associated genes (55):
- atp6v1c1.L (ATPase, H+ transporting, lysosomal 42kDa, V1 subunit C1 L homeolog): marker via orthology, IEA based on ATP6V1C1 (Hsa)
- atp6v1c1.S (ATPase, H+ transporting, lysosomal 42kDa, V1 subunit C1 S homeolog): marker via orthology, IEA based on ATP6V1C1 (Hsa)
- bcl2l10.L (BCL2 like 10 L homeolog): implicated via orthology, IEA based on BCL2L10 (Hsa)
- bcl2l10.S (BCL2 like 10 S homeolog): implicated via orthology, IEA based on BCL2L10 (Hsa)
- bcor.L (BCL6 corepressor L homeolog): implicated via orthology, IEA based on BCOR (Hsa)
- bcor.S (BCL6 corepressor S homeolog): implicated via orthology, IEA based on BCOR (Hsa)
- brca1.L (breast cancer 1 L homeolog): marker via orthology, IEA based on BRCA1 (Hsa)
- cblb.L (Cbl proto-oncogene B, E3 ubiquitin protein ligase L homeolog): implicated via orthology, IEA based on CBLB (Hsa) | marker via orthology, IEA based on CBLB (Hsa)
- cblb.S (Cbl proto-oncogene B, E3 ubiquitin protein ligase S homeolog): marker via orthology, IEA based on CBLB (Hsa) | implicated via orthology, IEA based on CBLB (Hsa)
- cbx7.L (chromobox 7 L homeolog): marker via orthology, IEA based on CBX7 (Hsa)
- cbx7.S (chromobox 7 S homeolog): marker via orthology, IEA based on CBX7 (Hsa)
- ccnd2.L (cyclin D2 L homeolog): implicated via orthology, IEA based on CCND2 (Hsa) | marker via orthology, IEA based on CCND2 (Hsa)
- ccnd2.S (cyclin D2 S homeolog): marker via orthology, IEA based on CCND2 (Hsa) | implicated via orthology, IEA based on CCND2 (Hsa)
- cdkn1a.L (cyclin-dependent kinase inhibitor 1A L homeolog): marker via orthology, IEA based on CDKN1A (Hsa)
- cdkn1a.S (cyclin-dependent kinase inhibitor 1A S homeolog): marker via orthology, IEA based on CDKN1A (Hsa)
- cxcl8a.L (C-X-C motif chemokine ligand 8a gene 1 L homeolog): implicated via orthology, IEA based on CXCL8 (Hsa)
- cxcl8a.S (C-X-C motif chemokine ligand 8a gene 1 S homeolog): implicated via orthology, IEA based on CXCL8 (Hsa)
- erbb2.L (erb-b2 receptor tyrosine kinase 2 L homeolog): marker via orthology, IEA based on ERBB2 (Hsa)
- erbb2.S (erb-b2 receptor tyrosine kinase 2 S homeolog): marker via orthology, IEA based on ERBB2 (Hsa)
- erbb3.L (erb-b2 receptor tyrosine kinase 3 L homeolog): marker via orthology, IEA based on ERBB3 (Hsa)
- erbb3.S (erb-b2 receptor tyrosine kinase 3 S homeolog): marker via orthology, IEA based on ERBB3 (Hsa)
- erbb4.L (erb-b2 receptor tyrosine kinase 4 L homeolog): marker via orthology, IEA based on ERBB4 (Hsa)
- erbb4.S (erb-b2 receptor tyrosine kinase 4 S homeolog): marker via orthology, IEA based on ERBB4 (Hsa)
- fgfr2.L (fibroblast growth factor receptor 2 L homeolog): implicated via orthology, IEA based on FGFR2 (Hsa)
- fgfr2.S (fibroblast growth factor receptor 2 S homeolog): implicated via orthology, IEA based on FGFR2 (Hsa)
- grb7.L (growth factor receptor bound protein 7 L homeolog): marker via orthology, IEA based on GRB7 (Hsa)
- grb7.S (growth factor receptor bound protein 7 S homeolog): marker via orthology, IEA based on GRB7 (Hsa)
- kdm4a.L (lysine (K)-specific demethylase 4A L homeolog): marker via orthology, IEA based on KDM4A (Hsa)
- kdm4a.S (lysine (K)-specific demethylase 4A S homeolog): marker via orthology, IEA based on KDM4A (Hsa)
- kdm4c.L (lysine (K)-specific demethylase 4C L homeolog): marker via orthology, IEA based on KDM4C (Hsa)
- kdm4c.S (lysine (K)-specific demethylase 4C S homeolog): marker via orthology, IEA based on KDM4C (Hsa)
- kdm5a.L (lysine demethylase 5A L homeolog): marker via orthology, IEA based on KDM5A (Hsa)
- kdm5a.S (lysine demethylase 5A S homeolog): marker via orthology, IEA based on KDM5A (Hsa)
- kmt2c.L (lysine methyltransferase 2C L homeolog): marker via orthology, IEA based on KMT2C (Hsa)
- kmt2c.S (lysine methyltransferase 2C S homeolog): marker via orthology, IEA based on KMT2C (Hsa)
- krasl.L (KRAS proto-oncogene, GTPase like L homeolog): implicated via orthology, IEA based on KRAS (Hsa)
- krasl.S (KRAS proto-oncogene, GTPase like S homeolog): implicated via orthology, IEA based on KRAS (Hsa)
- letmd1.L (LETM1 domain containing 1 L homeolog): marker via orthology, IEA based on LETMD1 (Hsa)
- letmd1.S (LETM1 domain containing 1 S homeolog): marker via orthology, IEA based on LETMD1 (Hsa)
- mdc1.L (mediator of DNA damage checkpoint 1 L homeolog): marker via orthology, IEA based on MDC1 (Hsa)
- mmp1.L (matrix metallopeptidase 1 L homeolog): marker via orthology, IEA based on MMP1 (Hsa)
- mmp1.S (matrix metallopeptidase 1 S homeolog): marker via orthology, IEA based on MMP1 (Hsa)
- mre11.L (MRE11 homolog, double strand break repair nuclease L homeolog): implicated via orthology, IEA based on MRE11 (Hsa)
- mutyh.L (mutY DNA glycosylase L homeolog): implicated via orthology, IEA based on MUTYH (Hsa)
- parp1.L (poly(ADP-ribose) polymerase 1 L homeolog): implicated via orthology, IEA based on PARP1 (Hsa)
- rnf43.L (ring finger protein 43 L homeolog): marker via orthology, IEA based on RNF43 (Hsa) | implicated via orthology, IEA based on RNF43 (Hsa)
- rnf43.S (ring finger protein 43 S homeolog): implicated via orthology, IEA based on RNF43 (Hsa) | marker via orthology, IEA based on RNF43 (Hsa)
- slc3a2.L (solute carrier family 3 (amino acid transporter heavy chain), member 2 L homeolog): marker via orthology, IEA based on SLC3A2 (Hsa)
- slc3a2.S (solute carrier family 3 (amino acid transporter heavy chain), member 2 S homeolog): marker via orthology, IEA based on SLC3A2 (Hsa)
- spint1.L (serine peptidase inhibitor, Kunitz type 1 L homeolog): marker via orthology, IEA based on SPINT1 (Hsa)
- spint1.S (serine peptidase inhibitor, Kunitz type 1 S homeolog): marker via orthology, IEA based on SPINT1 (Hsa)
- xpo1.L (exportin 1 L homeolog): marker via orthology, IEA based on XPO1 (Hsa)
- xpo1.S (exportin 1 S homeolog): marker via orthology, IEA based on XPO1 (Hsa)
- xrcc1.L (X-ray repair complementing defective repair in Chinese hamster cells 1 L homeolog): implicated via orthology, IEA based on XRCC1 (Hsa)
- xrcc1.S (X-ray repair complementing defective repair in Chinese hamster cells 1 S homeolog): implicated via orthology, IEA based on XRCC1 (Hsa)

Further genes annotated to more specific terms (66):
amigo2.S alx4.L hnrnpa0.S ptprz1.S pmepa1.L gli1.S map2k4.L ubr5.L ubr5.S smo.S gpx4.S il1b.S gpx1.S cat.3.L arid1a.S alb.S arid1a.L cat.L stat6.L cat.2.L smo.L kmt2d.L rtel1.L il6.L cdk12.L
apc.L stat1.S apoc1.L mapk14.S slc7a5.L plce1.L cat.2.S gpx1.L cdk12.S stat1.L gli1.L ptpn13.L stat5b.S plce1.S cdh1.S gpx4.L il6.S amigo2.L cat.3.S cd44.S tp53.S il1b.L rnaset2.L tp53.L pmepa1.S
alb.L ptprz1.L ptpra.S slc7a5.S rac1.L stat6.S stat5b.L cd44.L apc.S cdh1.L map2k4.S irf1.S hnrnpa0.L alx4.S kmt2d.S irf1.L

Identifier: DOID:5517
Synonyms: cancer of the stomach; carcinoma of stomach; gastric carcinoma
Parent terms: is a stomach cancer; is a carcinoma
Child terms with annotated genes: gastric adenocarcinoma (72); gastric cardia carcinoma (4)
